Category: Neuronal function: synaptic function: neurotransmitter metabolism
Species: Caenorhabditis elegans
Database: WormCat

Genes (19):
- ace-1 (Acetylcholinesterase 1)
- ace-2 (Carboxylic ester hydrolase)
- ace-4 (Carboxylic ester hydrolase)
- anmt-3 (Nicotinamide N-methyltransferase-like)
- bas-1 (Aromatic-L-amino-acid decarboxylase)
- cat-2 (Biopterin-dependent aromatic amino acid hydroxylase family profile domain-containing protein;Tyrosine 3-monooxygenase)
- cat-4 (GTP cyclohydrolase 1)
- gta-1 (putative 4-aminobutyrate aminotransferase, mitochondrial)
- hdl-1 (putative aromatic-L-amino-acid decarboxylase)
- tbh-1 (Tyramine beta-hydroxylase)
- tdc-1 (Tyrosine decarboxylase)
- tph-1 (Biopterin-dependent aromatic amino acid hydroxylase family profile domain-containing protein)
- tyr-1 (Putative tyrosinase-like protein tyr-1)
- tyr-2 (ShKT domain-containing protein)
- tyr-3 (Putative tyrosinase-like protein tyr-3)
- tyr-4 (ShKT domain-containing protein)
- tyr-5 (Tyrosinase copper-binding domain-containing protein)
- tyr-6 (Tyrosinase copper-binding domain-containing protein)
- unc-25 (Glutamate decarboxylase;Glutamate decarboxylase 1)
